negative regulation of phosphatase activity (GO:0010923)
Drosophila melanogaster, FlyEnrichr library GO Biological Process GeneRIF Predicted zscore

Set type: genes predicted for the term from their co-expression with genes already linked to it

Genes (45):
spg, Fak, step, Pak, RhoGEF2, Src42A, pds5, babo, kibra, DIP2, disp, SMC1, Dcr-1, Prosap, pnt, loco, Csk, RtGEF, l(2)gd1, POSH, Apc, Kdm2, Ge-1, hep, Pi3K92E,
Patronin, snama, ens, wge, mld, Pak3, Dark, kuz, RasGAP1, trr, aop, sax, Hipk, shn, C3G, dos, cnk, mei-41, Sos, Graf
